(-)-Epicatechin gallate
Homo sapiens, DSigDB

Evidence: ChEMBL activity

Targets (4):
- ALB (albumin)
- ARNT (aryl hydrocarbon receptor nuclear translocator)
- HIF1A (hypoxia inducible factor 1 subunit alpha)
- MET (MET proto-oncogene, receptor tyrosine kinase)
